# Fanconi anemia complementation group R

Organism: Caenorhabditis elegans
Source: Alliance of Genome Resources disease annotations
Evidence codes: IEA electronic annotation

A Fanconi anemia that has material basis in heterozygous mutation in the RAD51 gene on chromosome 15q15.

Associated genes (1):
- rad-51 (DNA repair protein RAD51 homolog): implicated via orthology, IEA based on RAD51 (Hsa)

Identifier: DOID:0111090
Synonyms: Fanconi anemia of complementation group R; FANCR
Parent terms: is a autosomal dominant disease; is a Fanconi anemia
